Organism: Canis lupus familiaris
Source: Gene Ontology annotations
Aspect: biological process
Evidence codes: IBA biological aspect of ancestor; IEA electronic annotation

Genes annotated directly (5):
- PKD2 (polycystin 2, transient receptor potential cation channel): involved in, IEA
- NOTCH1 (notch receptor 1): involved in, IBA
- EFEMP2 (EGF containing fibulin extracellular matrix protein 2): involved in, IEA
- EDNRA (endothelin receptor type A): involved in, IEA
- JAG2 (jagged canonical Notch ligand 2): involved in, IBA

Further genes annotated to more specific terms (17):
- CHRD (chordin)
- JAG1 (jagged canonical Notch ligand 1)
- SOX4 (SRY-box transcription factor 4)
- HEY2 (hes related family bHLH transcription factor with YRPW motif 2)
- TGFB2 (transforming growth factor beta 2)
- PDGFRB (platelet derived growth factor receptor beta)
- DLL4 (delta like canonical Notch ligand 4)
- TFAP2B (transcription factor AP-2 beta)
- TBX2 (T-box transcription factor 2)
- ENG (endoglin)
- MYLK (myosin light chain kinase)
- PROX1 (prospero homeobox 1)
- NGFR (nerve growth factor receptor)
- BMPR1A (bone morphogenetic protein receptor type 1A)
- NKX3-1 (NK3 homeobox 1)
- TGFBR2 (transforming growth factor beta receptor 2)
- FOXH1 (forkhead box H1)

GO term: aorta development
The progression of the aorta over time, from its initial formation to the mature structure. An aorta is an artery that carries blood from the heart to other parts of the body.
Identifier: GO:0035904
Parent terms: is a artery development
Child terms with annotated genes: ascending aorta development (3); descending aorta development (1); dorsal aorta development (6); aorta morphogenesis (15)
